maintenance of protein location in nucleus
Bos taurus, Gene Ontology annotations

Any process in which a protein is maintained in the nucleus and prevented from moving elsewhere. These include sequestration within the nucleus, protein stabilization to prevent transport elsewhere and the active retrieval of proteins that escape the nucleus.

Identifier: GO:0051457
Synonyms: maintenance of nuclear protein localization; maintenance of protein location in cell nucleus
Parent terms: is a maintenance of protein localization in organelle; part of protein localization to nucleus
Child terms with annotated genes: negative regulation of protein export from nucleus (3); nuclear matrix anchoring at nuclear membrane (1)
Aspect: biological process
Evidence codes: IEA electronic annotation; ISS sequence or structural similarity

Genes annotated directly (5):
- ARL2 (ADP ribosylation factor like GTPase 2): involved in, ISS; IEA
- ARL2BP (ADP ribosylation factor like GTPase 2 binding protein): involved in, ISS; IEA
- SUPT7L (SPT7 like, STAGA complex subunit gamma): involved in, IEA
- TAF3 (TATA-box binding protein associated factor 3): involved in, IEA
- TOPORS (TOP1 binding arginine/serine rich protein, E3 ubiquitin ligase): involved in, IEA

Further genes annotated to more specific terms (4):
- BARD1 (BRCA1 associated RING domain 1)
- FAM76B (family with sequence similarity 76 member B)
- PARK7 (Parkinsonism associated deglycase)
- SUN2 (Sad1 and UNC84 domain containing 2)
